Organism: Homo sapiens
Source: Human Phenotype Ontology gene annotations (part 3 of 3)

Genes with this phenotype in their diseases, continued:
- NR4A2: intellectual developmental disorder with language impairment and early-onset DOPA-responsive dystonia-parkinsonism (OMIM:619911, 2/2)
- SLC12A6: Charcot-Marie-Tooth disease, axonal, IIa 2II (OMIM:620068, 3/3)
- ATP6V0C (ATPase H+ transporting V0 subunit c): epilepsy, early-onset, 3, with or without developmental delay (OMIM:620465, 8/18)
- POMT1: autosomal recessive limb-girdle muscular dystrophy type 2K (OMIM:609308, 5/5)
- FCHO1: immunodeficiency 76 (OMIM:619164, 2/5)
- CIC: intellectual developmental disorder, autosomal dominant 45 (OMIM:617600, 2/5)
- INTS11: neurodevelopmental disorder with motor and language delay, ocular defects, and brain abnormalities (OMIM:620428, 4/14)
- IKBKG: ectodermal dysplasia and immunodeficiency 1 (OMIM:300291, 1/4)
- CTSB: keratolytic winter erythema (OMIM:148370)
- CAV1 (caveolin 1): pulmonary hypertension, primary, 3 (OMIM:615343, 3/7)
- ZFHX3: idiopathic generalized epilepsy 20 (OMIM:621500, 6/8)
- PDE6G: retinitis pigmentosa 57 (OMIM:613582)
- SLC24A4: amelogenesis imperfecta hypomaturation type 2A5 (OMIM:615887, 1/1)
- KANK2: nephrotic syndrome 16 (OMIM:617783, 3/3)
- CNTNAP2: cortical dysplasia-focal epilepsy syndrome (OMIM:610042, 31/38)
- AMT: glycine encephalopathy 2 (OMIM:620398, 1/1)
- DDB1: White-Kernohan syndrome (OMIM:619426, 1/8)
- PLAAT3: lipodystrophy, familial partial, type 9 (OMIM:620683, 2/5)
- PDGFRB: ocular pterygium-digital keloid dysplasia syndrome (OMIM:621091, 2/3); basal ganglia calcification, idiopathic, 1 (OMIM:213600, 2/8); acroosteolysis-keloid-like lesions-premature aging syndrome (OMIM:601812, 3/4)
- ELF4: autoinflammatory syndrome, familial, X-linked, Behcet-like 2 (OMIM:301074, 1/3)
- ATP1A2: developmental and epileptic encephalopathy 98 (OMIM:619605, 2/6); alternating hemiplegia of childhood 1 (OMIM:104290, 4/4)
- XIAP: X-linked lymphoproliferative disease due to SH2D1A deficiency (OMIM:308240, 1/1)
- ADAR: Aicardi-Goutieres syndrome 6 (OMIM:615010, 1/14)
- ACSL4: intellectual developmental disorder, X-linked 63 (OMIM:300387)
- GLUL: developmental and epileptic encephalopathy 116 (OMIM:620806, 1/8)
- OFD1: retinitis pigmentosa 23 (OMIM:300424, 1/2)
- RDH11: retinitis pigmentosa-juvenile cataract-short stature-intellectual disability syndrome (OMIM:616108, 3/3)
- GRM6: congenital stationary night blindness 1B (OMIM:257270, 3/3)
- SNUPN: muscular dystrophy, limb-girdle, autosomal recessive 29 (OMIM:620793, 10/23)
- SDHB: mitochondrial complex 2 deficiency, nuclear type 4 (OMIM:619224, 3/6)
- HSPG2: Schwartz-Jampel syndrome type 1 (OMIM:255800, 11/21)
- COA8: mitochondrial complex IV deficiency, nuclear type 17 (OMIM:619061, 6/6)
- COL9A2: Stickler syndrome, type 5 (OMIM:614284); epiphyseal dysplasia, multiple, 2 (OMIM:600204, 4/4)
- MLIP (muscular LMNA interacting protein): myopathy with myalgia, increased serum creatine kinase, and with or without episodic rhabdomyolysis 1 (OMIM:620138, 6/8)
- TNFAIP3: autoinflammatory syndrome, familial, Behcet-like 1 (OMIM:616744, 4/11)
- NAA60: basal ganglia calcification, idiopathic, 1 (OMIM:213600, 2/8)
- TACO1: mitochondrial complex IV deficiency, nuclear type 8 (OMIM:619052, 1/5)
- GNB2: sick sinus syndrome 4 (OMIM:619464)
- PDGFB: basal ganglia calcification, idiopathic, 5 (OMIM:615483, 2/16); basal ganglia calcification, idiopathic, 1 (OMIM:213600, 2/8)
- B3GALNT2: muscular dystrophy-dystroglycanopathy (congenital with brain and eye anomalies), type a, 11 (OMIM:615181, 2/7)
- CWF19L1: autosomal recessive spinocerebellar ataxia 17 (OMIM:616127, 1/1)
- SLC34A2: pulmonary alveolar microlithiasis (OMIM:265100, 1/8)
- CACNA1S: congenital myopathy 18 (OMIM:620246, 3/11)
- SIGMAR1: amyotrophic lateral sclerosis type 16 (OMIM:614373, 6/6)
- PRSS12: intellectual developmental disorder, autosomal recessive 1 (OMIM:249500, 5/5)
- CHD8: intellectual developmental disorder with autism and macrocephaly (OMIM:615032, 2/3)
- RPS29: Diamond-Blackfan anemia 13 (OMIM:615909, 5/6)
- DNAH9: ciliary dyskinesia, primary, 40 (OMIM:618300, 1/4)
- ATP7B: Wilson disease (OMIM:277900, 5/29)
- BAAT: bile acid conjugation defect 1 (OMIM:619232, 1/7)
- RRM2B: Rod-Cone Dystrophy, Sensorineural Deafness, and Fanconi-Type Renal Dysfunction (OMIM:268315, 6/6)
- COL6A1: Bethlem myopathy 1A (OMIM:158810, 1/1)
- TUBA4A: spastic ataxia 11, autosomal dominant (OMIM:621226, 1/12)
- SNRPN: autism (OMIM:209850)
- ESPN: autosomal dominant nonsyndromic deafness 91 (OMIM:621556, 1/4)
- KCNQ5: intellectual developmental disorder, autosomal dominant 46 (OMIM:617601, 1/2)
- HEPACAM: megalencephalic leukoencephalopathy with subcortical cysts 2A (OMIM:613925, 4/10)
- PPCS: cardiomyopathy, dilated, 2c (OMIM:618189, 3/5)
- NT5C3A: hemolytic anemia due to pyrimidine 5' nucleotidase deficiency (OMIM:266120, 1/4)
- DDHD2: hereditary spastic paraplegia 54 (OMIM:615033)
- LAMA5: nephrotic syndrome, IIa 26 (OMIM:620049, 6/6)
- NGF (nerve growth factor): hereditary sensory and autonomic neuropathy type 5 (OMIM:608654, 1/3)
- SCN5A: long QT syndrome 3 (OMIM:603830, 1/5); sick sinus syndrome 1 (OMIM:608567)
- PRKG2: spondylometaphyseal dysplasia, pagnamenta type (OMIM:619638, 1/3); acromesomelic dysplasia 4 (OMIM:619636, 1/1)
- CBS: classic homocystinuria (OMIM:236200, 4/23)
- IDUA: Hurler-Scheie syndrome (OMIM:607015, 1/1)
- WDR83OS (WD repeat domain 83 opposite strand): neurodevelopmental disorder with variable familial hypercholanemia (OMIM:621016, 1/7)
- AHDC1: AHDC1-related intellectual disability - obstructive sleep apnea - mild dysmorphism syndrome (OMIM:615829, 2/6)
- PGAP1: intellectual disability, autosomal recessive 42 (OMIM:615802, 1/2)
- POLG: mitochondrial DNA depletion syndrome 4a (OMIM:203700, 2/3)
- PTPMT1: neurodevelopmental disorder with ataxia and brain abnormalities (OMIM:621199, 3/6)
- NRAP: dilated cardiomopathy 2N (OMIM:621595, 5/10)
- SH2D1A: X-linked lymphoproliferative disease due to SH2D1A deficiency (OMIM:308240, 1/1)
- ARHGAP19: Charcot-Marie-Tooth disease type 2KK (OMIM:621466, 1/19)
- MYORG: basal ganglia calcification, idiopathic, 1 (OMIM:213600, 2/8)
- PSMB8: proteasome-associated autoinflammatory syndrome 1 (OMIM:256040, 2/3)
- NSD1: Sotos syndrome (OMIM:117550, 1/1)
- SLC6A1: epilepsy with myoclonic atonic seizures (OMIM:616421, 9/10)
- ATP2A2: Rhabdomyolysis 2 (OMIM:621236, 1/14)
- PADI3: uncombable hair syndrome 1 (OMIM:191480)
- TCHH: uncombable hair syndrome 3 (OMIM:617252, 1/1)
- MECR (mitochondrial trans-2-enoyl-CoA reductase): dystonia, childhood-onset, with optic atrophy and basal ganglia abnormalities (OMIM:617282, 5/7)
- MED23: intellectual developmental disorder, autosomal recessive 18, with or without epilepsy (OMIM:614249, 1/1)
- C1QB: C1q Deficiency 2 (OMIM:620321, 4/4)
- LYRM7: mitochondrial complex III deficiency nuclear type 8 (OMIM:615838, 2/7)
- NEMF: intellectual developmental disorder with speech delay and axonal peripheral neuropathy (OMIM:619099, 7/9)
- NBEA: neurodevelopmental disorder with or without early-onset generalized epilepsy (OMIM:619157)
- MACF1: lissencephaly 9 with complex brainstem malformation (OMIM:618325, 1/9)
- DNAJC3: juvenile-onset diabetes mellitus-central and peripheral neurodegeneration syndrome (OMIM:616192, 2/5)
- POMT2: autosomal recessive limb-girdle muscular dystrophy type 2N (OMIM:613158, 1/1)
- SCN3A: epilepsy, familial focal, with variable foci 4 (OMIM:617935, 3/4); developmental and epileptic encephalopathy, 62 (OMIM:617938, 1/6)
- DYNC1H1: autosomal dominant childhood-onset proximal spinal muscular atrophy without contractures (OMIM:158600)
- DNAH1: ciliary dyskinesia, primary, 37 (OMIM:617577, 1/1)
- UCHL1: spastic paraplegia 79A, autosomal dominant, with ataxia (OMIM:620221)
- TENM4: tremor, hereditary essential, 5 (OMIM:616736, 1/21)
- PMP22: Charcot-Marie-Tooth disease type 1E (OMIM:118300)
- ANO1 (anoctamin 1): moyamoya disease 7 (OMIM:620687)
- TRIO: intellectual developmental disorder, autosomal dominant 44, with microcephaly (OMIM:617061, 4/4)
- KCNN4: dehydrated hereditary stomatocytosis 2 (OMIM:616689, 2/4)
- GFAP: Alexander disease (OMIM:203450, 1/11)
- SMC3: Cornelia de Lange syndrome 3 (OMIM:610759, 1/2)
- P3H2: myopia, high, with cataract and vitreoretinal degeneration (OMIM:614292, 13/13)
- CTNNBL1: immunodeficiency 99 with hypogammaglobulinemia and autoimmune cytopenias (OMIM:619846, 1/1)
- MARS1: severe early-onset pulmonary alveolar proteinosis due to MARS deficiency (OMIM:615486, 3/29)
- PLEC: autosomal recessive limb-girdle muscular dystrophy type 2Q (OMIM:613723); Epidermolysis Bullosa Simplex 5D with Nail Dystrophy (OMIM:616487, 2/2)
- PITRM1: spinocerebellar ataxia, autosomal recessive 30 (OMIM:619405, 4/6)
- LETM1: neurodegeneration, childhood-onset, with multisystem involvement due to mitochondrial dysfunction (OMIM:620089, 4/18)
- RPS26: Diamond-Blackfan anemia 10 (OMIM:613309, 2/4)
- PTRHD1: neurodevelopmental disorder with early-onset parkinsonism and behavioral abnormalities (OMIM:620747, 4/4)
- CPA6: familial temporal lobe epilepsy 5 (OMIM:614417, 2/4)
- FTH1: neurodegeneration with brain iron accumulation 9 (OMIM:620669, 1/5)
- GNPTAB: mucolipidosis type II (OMIM:252500, 1/7); mucolipidosis type III, alpha/beta (OMIM:252600, 2/5)
- OAS2: autoimmune interstitial lung, joint, and kidney disease (OMIM:621409, 1/1)
- CLPB: neutropenia, severe congenital, 9, autosomal dominant (OMIM:619813, 4/10)
- SCO2: myopia 6 (OMIM:608908, 2/2); cardioencephalomyopathy, fatal infantile, due to cytochrome c oxidase deficiency 1 (OMIM:604377, 3/4)
- THRB (thyroid hormone receptor beta): thyroid hormone resistance, generalized, autosomal dominant (OMIM:188570, 2/2)
- CAPRIN1: neurodegeneration, childhood-onset, with cerebellar ataxia and cognitive decline (OMIM:620636, 1/2); neurodevelopmental disorder with language impairment, autism, and attention deficit-hyperactivity disorder (OMIM:620782, 9/12)
- STIM1: myopathy, tubular aggregate, 1 (OMIM:160565, 5/11)
- WNT10A: odonto-onycho-dermal dysplasia (OMIM:257980, 1/3)
- ERLIN2: spastic paraplegia 18b, autosomal recessive (OMIM:611225)
- IGKC: IMMUNOGLOBULIN KAPPA LIGHT CHAIN DEFICIENCY (OMIM:614102, 1/1)
- NFATC2: joint contractures, osteochondromas, and B-cell lymphoma (OMIM:620232, 1/1)
- ZNF711: intellectual developmental disorder, X-linked 97 (OMIM:300803)
- OTC: ornithine carbamoyltransferase deficiency (OMIM:311250, 38/68)
- SLC39A7: agammaglobulinemia 9, autosomal recessive (OMIM:619693, 2/6)
- REEP2: spastic paraplegia 72b, autosomal recessive (OMIM:620606, 4/4); hereditary spastic paraplegia 72 (OMIM:615625, 12/13)
- CPT2 (carnitine palmitoyltransferase 2): Late-Onset Carnitine Palmitoyltransferase II Deficiency (OMIM:255110)
- TBCE: encephalopathy, progressive, with amyotrophy and optic atrophy (OMIM:617207, 1/6)
- GLB1 (galactosidase beta 1): GM1 gangliosidosis type 2 (OMIM:230600, 1/1); GM1 gangliosidosis type 3 (OMIM:230650, 3/3)
- CSTF2: X-Linked Intellectual Developmental Disorder 113 (OMIM:301116, 3/3)
- SCN1A: generalized epilepsy with febrile seizures plus, type 2 (OMIM:604403)
- FGD1: Aarskog-Scott syndrome, X-linked (OMIM:305400, 1/1)
- RP1: retinitis pigmentosa 1 (OMIM:180100, 3/19)
- DOK7: congenital myasthenic syndrome 10 (OMIM:254300)
- CFAP54: primary ciliary dyskinesia 54 (OMIM:621125, 1/2)
- MAP3K14: immunodeficiency 112 (OMIM:620449, 2/3)
- AP1S2: syndromic X-linked intellectual disability 5 (OMIM:304340, 1/5)
- SCN4B: long QT syndrome 10 (OMIM:611819, 1/3)
- EDARADD: ectodermal dysplasia 10B, hypohidrotic/hair/tooth type, autosomal recessive (OMIM:224900, 1/1)
- GJB2 (gap junction protein beta 2): keratoderma hereditarium mutilans (OMIM:124500)
- CAPN3: autosomal recessive limb-girdle muscular dystrophy type 2A (OMIM:253600, 2/6); muscular dystrophy, limb-girdle, autosomal dominant 4 (OMIM:618129, 1/29)
- HADHB: mitochondrial trifunctional protein deficiency 2 (OMIM:620300, 10/20)
- SCYL1: acute infantile liver failure-cerebellar ataxia-peripheral sensory motor neuropathy syndrome (OMIM:616719, 1/3)
- BBS1: Bardet-Biedl syndrome 1 (OMIM:209900, 4/9)
- EDC3: intellectual developmental disorder, autosomal recessive 50 (OMIM:616460, 2/2)
- CLIC5: autosomal recessive nonsyndromic hearing loss 103 (OMIM:616042, 2/2)
- OCRL: Dent disease type 2 (OMIM:300555)
- ZNFX1 (zinc finger NFX1-type containing 1): immunodeficiency 91 and hyperinflammation (OMIM:619644, 1/4)
- FKTN (fukutin): muscular dystrophy-dystroglycanopathy type B4 (OMIM:613152, 1/1)
- GLI2: postaxial polydactyly-anterior pituitary anomalies-facial dysmorphism syndrome (OMIM:615849, 1/3)
- SLC24A1: congenital stationary night blindness 1D (OMIM:613830, 5/5)
- PYROXD1: myofibrillar myopathy 8 (OMIM:617258, 2/9)
- MCM3AP: peripheral neuropathy, autosomal recessive, with or without impaired intellectual development (OMIM:618124, 1/4)
- EXTL3: immunoskeletal dysplasia with neurodevelopmental abnormalities (OMIM:617425, 1/9)
- CLRN2: hearing loss, autosomal recessive 117 (OMIM:619174, 3/3)
- STAT3: STAT3-related early-onset multisystem autoimmune disease (OMIM:615952, 7/16)
- COPA (coat protein complex I subunit alpha): autoimmune interstitial lung disease-arthritis syndrome (OMIM:616414, 16/21)
- AGA: aspartylglucosaminuria (OMIM:208400)
- CHM: choroideremia (OMIM:303100, 6/10)
- AGRN (agrin): congenital myasthenic syndrome 8 (OMIM:615120, 2/2)
- COL17A1: epithelial recurrent erosion dystrophy (OMIM:122400)
- POLE: intrauterine growth retardation, metaphyseal dysplasia, adrenal hypoplasia congenita, genital anomalies, and immunodeficiency (OMIM:618336, 4/15)
- RAB33B (RAB33B, member RAS oncogene family): Smith-McCort dysplasia 2 (OMIM:615222, 4/4)
- TTC19: mitochondrial complex III deficiency nuclear type 2 (OMIM:615157, 1/4)
- STK11: Peutz-Jeghers syndrome (OMIM:175200, 3/3)
- AP4E1: hereditary spastic paraplegia 51 (OMIM:613744, 3/8); Familial Persistent Stuttering 1 (OMIM:184450)
- XPR1: basal ganglia calcification, idiopathic, 1 (OMIM:213600, 2/8)
- ZMYND10: primary ciliary dyskinesia 22 (OMIM:615444, 2/5)
- TUBB4B: Leber congenital amaurosis with early-onset deafness (OMIM:617879, 3/6)
- DKC1: Cataracts, Hearing Impairment, Nephrotic Syndrome, and Enterocolitis 1 (OMIM:301108, 3/11)
- UNC119: cone-rod dystrophy 24 (OMIM:620342, 1/1)
- CAP2: cardiomyopathy, dilated, 2I (OMIM:620462, 1/2)
- STT3A: congenital disorder of glycosylation, type Iw, autosomal dominant (OMIM:619714, 1/16)
- HCN1: developmental and epileptic encephalopathy, 24 (OMIM:615871, 1/6)
- PRPS1: Charcot-Marie-Tooth disease X-linked recessive 5 (OMIM:311070)
- COASY: neurodegeneration with brain iron accumulation 6 (OMIM:615643, 2/2)
- TRAF3IP2: candidiasis, familial, 8 (OMIM:615527, 1/2)
- SMARCA4: (OMIM:620792, 1/7)
- HMGCS2: 3-hydroxy-3-methylglutaryl-CoA synthase deficiency (OMIM:605911, 13/29)
- MAD2L2: Fanconi anemia complementation group V (OMIM:617243, 1/1)
- PPFIA3: PPFIA3-related neurodevelopmental disorder (OMIM:621122, 2/7)
- DSTYK: hereditary spastic paraplegia 23 (OMIM:270750, 4/4)
- AXIN1 (axin 1): craniometadiaphyseal osteosclerosis with hip dysplasia (OMIM:620558, 1/5)
- BUD13: achalasia-progeroid syndrome (OMIM:621123, 2/5)
- RORB (RAR related orphan receptor B): epilepsy, idiopathic generalized, susceptibility to, 15 (OMIM:618357, 11/20)
- GABRA3: epilepsy, X-linked 2, with or without impaired intellectual development and dysmorphic features (OMIM:301091, 7/14)
- FLNC: hypertrophic cardiomyopathy 26 (OMIM:617047, 1/7)
- CLCN2: leukoencephalopathy with mild cerebellar ataxia and white matter edema (OMIM:615651, 1/6)
- GNB3: congenital stationary night blindness 1H (OMIM:617024, 2/4)
- MMAB (metabolism of cobalamin associated B): methylmalonic aciduria, cblB type (OMIM:251110, 1/5)
- NF1 (neurofibromin 1): neurofibromatosis type 1 (OMIM:162200)
- LGI3: intellectual developmental disorder with muscle tone abnormalities and distal skeletal defects (OMIM:620007, 8/16)
- PNKP: ataxia - oculomotor apraxia type 4 (OMIM:616267, 7/11)
- CRB1: retinitis pigmentosa 12 (OMIM:600105); Leber congenital amaurosis 8 (OMIM:613835, 1/3)
- RP2: retinitis pigmentosa 2 (OMIM:312600, 11/24)
- CD46: atypical hemolytic-uremic syndrome with MCP/CD46 anomaly (OMIM:612922, 1/2)
- KIF1C: spastic ataxia 2 (OMIM:611302, 6/7)
- GYS1: glycogen storage disease due to muscle and heart glycogen synthase deficiency (OMIM:611556, 3/4)
- COL1A1: combined osteogenesis imperfecta and Ehlers-Danlos syndrome 1 (OMIM:619115, 2/2)
- KCNQ1: long QT syndrome 1 (OMIM:192500, 1/1)
- KBTBD13: nemaline myopathy 6 (OMIM:609273, 42/42)
- IL6ST: hyper-IgE recurrent infection syndrome 4A, autosomal dominant (OMIM:619752, 8/11)
- ALAS2: X-linked sideroblastic anemia 1 (OMIM:300751, 1/1); X-linked erythropoietic protoporphyria (OMIM:300752)
- TNNT2: cardiomyopathy, familial restrictive, 3 (OMIM:612422, 1/1)
- ERLIN1: hereditary spastic paraplegia 62 (OMIM:615681, 6/7)
- CBFB: cleidocranial dysplasia 2 (OMIM:620099, 3/7)
- PEX10: peroxisome biogenesis disorder 6B (OMIM:614871, 2/3)
- MAFB: multicentric carpo-tarsal osteolysis with or without nephropathy (OMIM:166300, 8/17)
- HNRNPA2B1: oculopharyngeal muscular dystrophy 2 (OMIM:620460, 2/7)
- FEZF1: hypogonadotropic hypogonadism 22 with or without anosmia (OMIM:616030, 3/4)
- CLDN16: renal hypomagnesemia 3 (OMIM:248250, 11/37)
- PNPLA6: Boucher-Neuhauser syndrome (OMIM:215470, 4/9)
- ALS2: amyotrophic lateral sclerosis type 2, juvenile (OMIM:205100, 3/3); infantile-onset ascending hereditary spastic paralysis (OMIM:607225, 9/15); juvenile primary lateral sclerosis (OMIM:606353, 3/3)
- RSPH9: primary ciliary dyskinesia 12 (OMIM:612650, 12/12)
- SPTLC1: amyotrophic lateral sclerosis 27, juvenile (OMIM:620285, 5/14)
- NDUFAF2: mitochondrial complex I deficiency, nuclear type 10 (OMIM:618233, 1/1)
- PRX: Charcot-Marie-Tooth disease type 4F (OMIM:614895)
- ATOH1: hearing loss, autosomal dominant 89 (OMIM:620284)
- IL27RA: Immunodeficiency 134 (Epstein-Barr virus-specific) (OMIM:621405, 1/3)
- PLXNA1: Dworschak-Punetha neurodevelopmental syndrome (OMIM:619955, 6/7)
- SHARPIN (SHANK associated RH domain interactor): autoinflammation with episodic fever and immune dysregulation (OMIM:620795, 1/2)
- VMA21: X-linked myopathy with excessive autophagy (OMIM:310440, 45/45)
- ANKS6 (ankyrin repeat and sterile alpha motif domain containing 6): nephronophthisis 16 (OMIM:615382, 2/7)
- JAG2: muscular dystrophy, limb-girdle, autosomal recessive 27 (OMIM:619566, 3/12)
- CARD9: predisposition to invasive fungal disease due to CARD9 deficiency (OMIM:212050)
- NRL: enhanced S-cone syndrome 2 (OMIM:621371, 3/4)
- CNNM2: renal hypomagnesemia 6 (OMIM:613882, 1/3); hypomagnesemia, seizures, and impaired intellectual development 1 (OMIM:616418, 1/6)
- SBF2: Charcot-Marie-Tooth disease type 4B2 (OMIM:604563, 2/4)
- CADM3: Charcot-Marie-Tooth disease, axonal, type 2FF (OMIM:619519, 2/4)
- RNU5B-1: neurodevelopmental disorder with seizures and joint laxity (OMIM:621302, 3/6)
- PKLR: pyruvate kinase deficiency of red cells (OMIM:266200, 1/1)
- ARSB: mucopolysaccharidosis type 6 (OMIM:253200, 9/25)
- ZNF408: exudative vitreoretinopathy 6 (OMIM:616468, 1/6)
- PYGM: glycogen storage disease V (OMIM:232600, 4/6)
- AICDA: hyper-IgM syndrome type 2 (OMIM:605258, 18/18)
- PFKM: glycogen storage disease VII (OMIM:232800, 3/4)
- MAP2K2: cardiofaciocutaneous syndrome 4 (OMIM:615280, 1/3)
- TCF3: agammaglobulinemia 8b, autosomal recessive (OMIM:619824, 2/3)
- CSF1R: brain abnormalities, neurodegeneration, and dysosteosclerosis (OMIM:618476)
- C19orf12: neurodegeneration with brain iron accumulation 4 (OMIM:614298, 3/24)
- PDE6B: retinitis pigmentosa 40 (OMIM:613801, 7/7)
- ATP2B2: hearing loss, autosomal dominant 82 (OMIM:619804, 8/11)
- DTNBP1: Hermansky-Pudlak syndrome 7 (OMIM:614076, 1/1)
- CA5A: hyperammonemic encephalopathy due to carbonic anhydrase VA deficiency (OMIM:615751, 1/4)
- PHKA2: glycogen storage disease IXa1 (OMIM:306000, 8/13)
- KRT14: epidermolysis bullosa simplex 1C, localized (OMIM:131800, 33/33); epidermolysis bullosa simplex 1A, generalized severe (OMIM:131760, 2/4)
- MYO1E: focal segmental glomerulosclerosis 6 (OMIM:614131, 3/4)
- ACADSB (acyl-CoA dehydrogenase short/branched chain): 2-methylbutyryl-CoA dehydrogenase deficiency (OMIM:610006, 1/1)
- COA7: spinocerebellar ataxia, autosomal recessive, with axonal neuropathy 3 (OMIM:618387, 1/1)
- GDAP1: Charcot-Marie-Tooth disease recessive intermediate A (OMIM:608340, 5/6); Charcot-Marie-Tooth disease, axonal, with vocal cord paresis, autosomal recessive (OMIM:607706, 6/9)
- PEPD: prolidase deficiency (OMIM:170100)
- FGD4: Charcot-Marie-Tooth disease type 4H (OMIM:609311, 6/6)
- CLCN7: autosomal recessive osteopetrosis 4 (OMIM:611490, 1/2)
- POLA1: X-linked reticulate pigmentary disorder (OMIM:301220, 2/2)
- PUM1: neurodevelopmental disorder with motor abnormalities, seizures, and facial dysmorphism (OMIM:620719, 2/3)
- RNF220 (ring finger protein 220): leukodystrophy, hypomyelinating, 23, with ataxia, deafness, liver dysfunction, and dilated cardiomyopathy (OMIM:619688, 4/4)
- ASAH1: spinal muscular atrophy-progressive myoclonic epilepsy syndrome (OMIM:159950, 1/6); Farber lipogranulomatosis (OMIM:228000, 1/1)
- CRELD1: Jeffries-Lakhani neurodevelopmental syndrome (OMIM:620771, 1/18)
- NFKB1: immunodeficiency, common variable, 12 (OMIM:616576, 2/13)
- CFAP74: ciliary dyskinesia, primary, 49, without situs inversus (OMIM:620197, 3/3)
- SMAD2: Loeys-Dietz syndrome 6 (OMIM:619656, 1/6)
- PHKG2: glycogen storage disease IXc (OMIM:613027, 1/2)
- ACADS (acyl-CoA dehydrogenase short chain): short chain acyl-CoA dehydrogenase deficiency (OMIM:201470, 2/10)
- MYPN: MYPN-related myopathy (OMIM:617336, 1/4)
- VWA1: neuronopathy, distal hereditary motor, autosomal recessive 7 (OMIM:619216)
- CCDC78: congenital myopathy with internal nuclei and atypical cores (OMIM:614807, 3/5)
- MAG: hereditary spastic paraplegia 75 (OMIM:616680, 2/2)
- FGA: congenital afibrinogenemia (OMIM:202400, 4/13)
- RAC1: intellectual developmental disorder, autosomal dominant 48 (OMIM:617751, 1/7)
- FHL1: myopathy, reducing body, X-linked, early-onset, severe (OMIM:300717, 2/2); Uruguay faciocardiomusculoskeletal syndrome (OMIM:300280, 1/2)
- WFS1: Wolfram-like syndrome (OMIM:614296, 1/4); Wolfram syndrome 1 (OMIM:222300, 5/10)
- PLCG1: immune dysregulation, autoimmunity, and autoinflammation (OMIM:620514, 1/1)
- GK: inborn glycerol kinase deficiency (OMIM:307030, 2/4)
- PNKD: paroxysmal nonkinesigenic dyskinesia 1 (OMIM:118800)
- TRAPPC11: autosomal recessive limb-girdle muscular dystrophy type R18 (OMIM:615356, 3/3)
- NT5C2: hereditary spastic paraplegia 45 (OMIM:613162, 2/10)
- ACO2: optic atrophy 9 (OMIM:616289, 1/2)
- RRM1: progressive external ophthalmoplegia with mitochondrial dna deletions, autosomal recessive 6 (OMIM:620647, 1/5)
- RPGR: retinitis pigmentosa 3 (OMIM:300029, 4/5)
- NUS1: intellectual developmental disorder, autosomal dominant 55, with seizures (OMIM:617831, 3/3)
- PIGM: hypercoagulability syndrome due to glycosylphosphatidylinositol deficiency (OMIM:610293, 1/3)
- NCF4: granulomatous disease, chronic, autosomal recessive, cytochrome b-positive, type 3 (OMIM:613960, 1/1)
- ADAM10: reticulate acropigmentation of Kitamura (OMIM:615537, 2/9)
- FBXO7: parkinsonian-pyramidal syndrome (OMIM:260300, 10/10)
- TEFM: combined oxidative phosphorylation deficiency 58 (OMIM:620451, 5/7)
- REEP1 (receptor accessory protein 1): hereditary spastic paraplegia 31 (OMIM:610250, 2/6)
- PLCE1 (phospholipase C epsilon 1): nephrotic syndrome, type 3 (OMIM:610725, 6/14)
- DAG1: autosomal recessive limb-girdle muscular dystrophy type 2P (OMIM:613818, 1/1)
- TRIP13: mosaic variegated aneuploidy syndrome 3 (OMIM:617598, 3/6)
- TINF2: Revesz syndrome (OMIM:268130, 1/1); dyskeratosis congenita, autosomal dominant 3 (OMIM:613990, 6/14)
- PKHD1: polycystic kidney disease 4 (OMIM:263200, 1/16)
- TTC8 (tetratricopeptide repeat domain 8): retinitis pigmentosa 51 (OMIM:613464, 4/4)
- MARS2: spastic ataxia 3 (OMIM:611390, 11/54)
- UROC1: urocanic aciduria (OMIM:276880, 1/1)
- SPARC: osteogenesis imperfecta type 17 (OMIM:616507, 1/2)
- LMNA: congenital muscular dystrophy due to LMNA mutation (OMIM:613205, 3/20); familial partial lipodystrophy, Dunnigan type (OMIM:151660, 2/9); Emery-Dreifuss muscular dystrophy 3, autosomal recessive (OMIM:616516, 1/1); 3 more
- PPOX: variegate porphyria, childhood-onset (OMIM:620483, 1/1)
- PRPF8: retinitis pigmentosa 13 (OMIM:600059)
- PIK3CD (phosphatidylinositol-4,5-bisphosphate 3-kinase catalytic subunit delta): immunodeficiency 14b, autosomal recessive (OMIM:619281, 1/2)
- TRAPPC10 (trafficking protein particle complex subunit 10): neurodevelopmental disorder with microcephaly, short stature, and speech delay (OMIM:620027, 8/8)
- FOXP2: childhood apraxia of speech (OMIM:602081)
- COL10A1: Schmid metaphyseal chondrodysplasia (OMIM:156500, 8/8)
- SLC4A4: autosomal recessive proximal renal tubular acidosis (OMIM:604278, 1/2)
- STK4: combined immunodeficiency due to STK4 deficiency (OMIM:614868, 5/7)
- NLGN3: autism (OMIM:209850); autism, susceptibility to, X-linked 1 (OMIM:300425, 1/1)
- KIF3B: retinitis pigmentosa 89 (OMIM:618955)
- FLT3LG: immunodeficiency 125 (OMIM:620926, 1/3)
- PROM1: retinitis pigmentosa 41 (OMIM:612095, 5/5)
- RAX2: retinitis pigmentosa 95 (OMIM:620102, 1/6)
- SYT2: congenital myasthenic syndrome 7 (OMIM:616040)
- UNC45B: myofibrillar myopathy 11 (OMIM:619178, 7/10)
- IMPG2: retinitis pigmentosa 56 (OMIM:613581, 3/6)
- LMNB2: progressive myoclonic epilepsy type 9 (OMIM:616540, 1/2)
- GLS: global developmental delay, progressive ataxia, and elevated glutamine (OMIM:618412, 3/3)
- PDCD1: autoimmune disease with susceptibility to mycobacterium tuberculosis (OMIM:621004, 1/1)
- LRP6: (OMIM:621268, 1/5)
- MIR184: EDICT syndrome (OMIM:614303, 18/18)
- PCDH19: developmental and epileptic encephalopathy, 9 (OMIM:300088, 2/3)
- SLC2A10 (solute carrier family 2 member 10): arterial tortuosity syndrome (OMIM:208050, 1/16)
- OAT: ornithine aminotransferase deficiency (OMIM:258870, 1/1)
- MMACHC: methylmalonic aciduria and homocystinuria type cblC (OMIM:277400, 11/172)
- CDH3: congenital hypotrichosis with juvenile macular dystrophy (OMIM:601553, 1/1)
- SLC7A14: retinitis pigmentosa 68 (OMIM:615725, 1/1)
- MMUT: methylmalonic aciduria due to methylmalonyl-CoA mutase deficiency (OMIM:251000, 2/10)
- FRRS1L: developmental and epileptic encephalopathy, 37 (OMIM:616981, 6/8)
- MMADHC: Homocystinuria-megaloblastic anemia cblD type (OMIM:620952, 1/2); methylmalonic aciduria and homocystinuria type cblD (OMIM:277410, 1/1)
- UBAP1: spastic paraplegia 80, autosomal dominant (OMIM:618418, 10/28)
- SGCE: myoclonic dystonia 11 (OMIM:159900, 16/41)
- VMA12: TMEM199-CDG (OMIM:616829, 2/3)
- UPF3B: intellectual developmental disorder, X-linked, syndromic 14 (OMIM:300676, 2/4)
- INPP5K: muscular dystrophy, congenital, with cataracts and impaired intellectual development (OMIM:617404, 7/12)
- DPAGT1: congenital myasthenic syndrome 13 (OMIM:614750, 3/5)
- NPHP3: nephronophthisis 3 (OMIM:604387, 4/16)
- UBTF: childhood-onset motor and cognitive regression syndrome with extrapyramidal movement disorder (OMIM:617672, 4/7)
- SCN8A: seizures, benign familial infantile, 5 (OMIM:617080, 8/16); cognitive impairment with or without cerebellar ataxia (OMIM:614306, 1/2)
- PSMD12: Stankiewicz-Isidor syndrome (OMIM:617516, 1/4)
- TRRAP: developmental delay with or without dysmorphic facies and autism (OMIM:618454, 1/1)
- WDR45: neurodegeneration with brain iron accumulation 5 (OMIM:300894, 5/5)
- CFTR: cystic fibrosis (OMIM:219700, 1/7)
- FANCC: Fanconi anemia complementation group C (OMIM:227645, 1/1)

Phenotype: Childhood onset
Onset of disease at the age of between 1 and 5 years.
Identifier: HP:0011463
Synonyms: Symptoms begin in childhood
Parent terms: is a Pediatric onset
